Organism: Saccharomyces cerevisiae S288C
Source: Saccharomyces Genome Database phenotype annotations

Genes whose perturbation gives this phenotype (56):
- AAG1 (TORC1-signaling effector AAG1): null, homozygous diploid, reduction in ROS levels relative to wt; similar results in a CEN.PK haploid null mutant PMID:38713053
- AIF1 (Aif1p): null, classical genetics, treated with antimicrobial peptide dermaseptin S3 (1-16) (20 PMID:17587229
- AIM14 (putative metalloreductase): null, classical genetics, mutant contains about 80% of wild-type ROS levels PMID:22586098; null, classical genetics, NaCl (1M), reduction in the levels of ROS, relative to wt, that are increased after salt stress in a petite (rh PMID:33671669; null, classical genetics, alpha factor (100μg/ml), reduction in the burst of ROS production observed after pheromone treatment in wt cells PMID:33671669
- ARG2 (acetyl-CoA:L-glutamate N-acetyltransferase): overexpression, classical genetics, alpha-synuclein expressed, ~50% reduction in ROS signal compared with wild-type PMID:18772193
- ARG82 (inositol polyphosphate multikinase): null, homozygous diploid, sodium dodecyl sulfate (0.015%), decreased accumulation of ROS after 2hr treatment with SDS relative to untreated cells PMID:32066383
- BCK1 (mitogen-activated protein kinase kinase kinase BCK1): null, classical genetics, Tetrachlorobisphenol A (TCBPA) (20μM) PMID:33007436
- BMH1 (14-3-3 family protein BMH1): null, classical genetics PMID:19805817
- BRE1 (E3 ubiquitin-protein ligase BRE1): null, classical genetics, stationary, decreased ROS levels relative to wt in stationary phase cells PMID:37796660
- CCP1 (cytochrome-c peroxidase): null, classical genetics PMID:33597082
- CDC25 (Ras family guanine nucleotide exchange factor CDC25): conditional, classical genetics, permissive temperature PMID:19805817
- CLD1 (carboxylic ester hydrolase): null, classical genetics, microaerobic conditions, decrease in ROS levels in the null mutant cultured under microaerobic conditions PMID:39038656
- CTT1 (catalase T): null, classical genetics, glucose (0.5%) | resveratrol (100μM), reduction in ROS levels relative to wt where an increase in intracellular ROS levels is observed in  PMID:34693568
- EXO1 (Rad2 family nuclease EXO1): null, classical genetics, double-strand break (DSB), levels of ROS in the null mutant with one DSB are down-regulated compared to WT strains with one DSB PMID:39018963
- FRM2 (type II nitroreductase): null, classical genetics, cultures treated with oxidant (hydrogen peroxide or tert-but PMID:19904831
- FUM1 (fumarase FUM1): null, classical genetics, stationary phase cells incubated in glucose (2%), ROS accumulation decreased relative to wild type cells; 62% less at 12 hours PMID:21515692
- GRR1 (SCF ubiquitin ligase complex subunit GRR1): null, homozygous diploid, sodium dodecyl sulfate (0.015%), decreased accumulation of ROS after 2hr treatment with SDS relative to untreated cells PMID:32066383
- HXK2 (hexokinase 2): null, classical genetics, fructose (2%), null mutant has reduced levels of ROS in yeast cells grown in fructose PMID:38697344; null, classical genetics, glucose (2%), null mutant has reduced levels of ROS in yeast cells grown in glucose PMID:38697344
- ICL1 (isocitrate lyase 1): null, classical genetics, stationary phase cells incubated in glucose (2%), ROS accumulation decreased relative to wild type cells; 62% less at 12 hours PMID:21515692
- IZH2 (PAQR-type receptor): null, classical genetics, treated with antimicrobial peptide dermaseptin S3 (1-16) (20 PMID:17587229
- IZH3 (Izh3p): null, classical genetics, treated with antimicrobial peptide dermaseptin S3 (1-16) (20 PMID:17587229
- LAS21 (mannose-ethanolamine phosphotransferase LAS21): null, homozygous diploid, sodium dodecyl sulfate (0.015%), decreased accumulation of ROS after 2hr treatment with SDS relative to untreated cells PMID:32066383
- MCK1 (serine/threonine/tyrosine protein kinase MCK1): null, classical genetics, Tetrachlorobisphenol A (TCBPA) (20μM) PMID:33007436
- MED2 (Med2p): overexpression, classical genetics, 0.45-fold decrease in the generation or ROS relative to wt in unstressed cells PMID:33045248; overexpression, classical genetics, tunicamycin (1.5μM), 0.66-fold decrease in the generation or ROS relative to wt in tunicamycin stressed wt cells PMID:33045248
- MEU1 (S-methyl-5-thioadenosine phosphorylase): null, classical genetics, reduction in the population of cells with high ROS levels PMID:37301365
- MOH1 (Moh1p): null, classical genetics, null mutant has lower basal levels of ROS compared to wt cells PMID:42404825; null, classical genetics, hydrogen peroxide (3.25mM), ROS levels are largely unchanged in the null mutant treated with H2O2 in contrast to wt cells where  PMID:42404825
- MRPL51 (mitochondrial 54S ribosomal protein mL43 MRPL51): null, classical genetics, reduced levels of mitochondrial ROS, that are not induced after treatment with hydrogen peroxide PMID:31374566
- MSH1 (mismatch repair ATPase MSH1): null, homozygous diploid, sodium dodecyl sulfate (0.015%), decreased accumulation of ROS after 2hr treatment with SDS relative to untreated cells PMID:32066383
- OYE2 (NADPH dehydrogenase): overexpression, classical genetics PMID:17897954
- PCK1 (phosphoenolpyruvate carboxykinase PCK1): overexpression, classical genetics PMID:32104690
- PEP4 (proteinase A): overexpression, classical genetics, chronological aging due to nutrient limitation, increased survival accompanied by an decrease in ROS formation; overexpression of the Pep4p propepti PMID:21593793
- PIF1 (DNA helicase PIF1): null, classical genetics, ZnCl2 (10mM), decreased accumulation of ROS in cells treated with 10 mM ZnCl2 for 1 hr PMID:20858222
- RAD51 (recombinase RAD51): null, classical genetics, double-strand break (DSB), levels of ROS in the null mutant with one DSB are down-regulated compared to WT strains with one DSB PMID:39018963
- RAD53 (serine/threonine/tyrosine protein kinase RAD53): null, classical genetics, double-strand break (DSB), levels of ROS in the null mutant with one DSB are down-regulated compared to WT strains with one DSB PMID:39018963
- RCK1 (putative serine/threonine protein kinase RCK1): overexpression, classical genetics, reduced ROS levels relative to wt cells PMID:39326682
- RIM15 (protein kinase RIM15): null, classical genetics, cadmium dichloride (30μM), 60% decrease in reactive oxygen species after 8 hrs treatment PMID:32248397; null, classical genetics, lead nitrate (50μM), 60% decrease in reactive oxygen species after 8 hrs treatment PMID:32248397
- RPH1 (Rph1p): null, classical genetics, stationary, decreased ROS levels relative to wt in stationary phase cells PMID:37796660
- SDH1 (succinate dehydrogenase flavoprotein subunit SDH1): null, classical genetics, stationary phase cells incubated in glucose (2%), ROS accumulation decreased relative to wild type cells; 62% less at 12 hours PMID:21515692
- SDH2 (succinate dehydrogenase iron-sulfur protein subunit SDH2): null, classical genetics, stationary phase cells incubated in glucose (2%), ROS accumulation decreased relative to wild type cells; 62% less at 12 hours PMID:21515692
- SET2 (histone methyltransferase SET2): null, classical genetics, logarithmic, decreased ROS levels relative to wt in log phase cells, implicating Set2p in sustaining chronologica PMID:37796660
- SGS1 (ATP-dependent DNA helicase SGS1): null, classical genetics, double-strand break (DSB), levels of ROS in the null mutant with one DSB are down-regulated compared to WT strains with one DSB PMID:39018963
- SKN7 (kinase-regulated stress-responsive transcription factor SKN7): null, classical genetics, during exponential phase PMID:16087409
- SLX5 (SUMO-targeted ubiquitin ligase complex subunit SLX5): null, classical genetics, hydrogen peroxide (1mM), reduction in both the accumulation of ROS and oxidative damage to DNA and lipid relative to wt in re PMID:35981831
- STM1 (Stm1p): null, classical genetics, treated with antimicrobial peptide dermaseptin S3 (1-16) (20 PMID:17587229
- SUR2 (sphingosine hydroxylase): null, classical genetics, null mutant has reduced ROS levels and decreased mitochondrial membrane potential indicating that di PMID:39719180
- TAZ1 (lysophosphatidylcholine acyltransferase): null, classical genetics, microaerobic conditions, decrease in ROS levels in the null mutant cultured under microaerobic conditions PMID:39038656
- TIM8 (protein transporter TIM8): null, classical genetics, tunicamycin (1.5μM), reduced intracellular ROS level in the null mutant compared to wt in cells treated with ER stress in PMID:40001574
- TLD1 (triglyceride-associated lipolysis regulator TLD1): overexpression, classical genetics PMID:32295440; overexpression, classical genetics, amphotericin B (0.3µg/ml), reduced ROS accumulation relative to wt in AmB treated cells PMID:32295440
- TOR1 (phosphatidylinositol kinase-related protein kinase TOR1): null, classical genetics PMID:19805817; null, classical genetics, stationary, decreased ROS levels relative to wt in stationary phase cells PMID:37796660
- TRP5 (tryptophan synthase TRP5): null, homozygous diploid, sodium dodecyl sulfate (0.015%), decreased accumulation of ROS after 2hr treatment with SDS relative to untreated cells PMID:32066383
- YAP1 (DNA-binding transcription factor YAP1): null, classical genetics, during exponential phase PMID:16087409
- YCP4 (flavodoxin-like fold family protein): null, classical genetics, frozen at -20 deg C for 7 days, then thawed at 0 deg C for 4, ROS levels are 55% lower than wt under freeze-thaw stress PMID:35124760
- YHC3 (amino acid transporter YHC3): null, classical genetics, cells treated with menadione (0.1mM) PMID:17475770
- YNL296W: null, homozygous diploid, sodium dodecyl sulfate (0.015%), decreased accumulation of ROS after 2hr treatment with SDS relative to untreated cells PMID:32066383
- YPR099C (uncharacterized protein): null, classical genetics, hydrogen peroxide (2mM), reduced induction of mitochondrial ROS relative to wt after treatment with hydrogen peroxide PMID:31374566
- YSA1 (ADP-ribose diphosphatase): null, classical genetics, basal levels decreased compared to wildtype PMID:19251690
- ZRT1 (high-affinity Zn(2+) transporter ZRT1): null, classical genetics, decrease in cadmium induced ROS generation relative to wt PMID:26999708

Phenotype: chemical compound accumulation: decreased (reactive oxygen species)
Parent terms: is a chemical compound accumulation: decreased
